microRNA family: miR-305-5p
Species: Drosophila melanogaster
Database: TargetScan Fly 7.2
Method: predicted from conserved seed matches in 3' UTRs; 8mer sites are usually the strongest, then 7mer-m8 and 7mer-A1

Predicted targets whose best site is 7mer-a1 (227):
CG8516, CG7632, SLO2, CG12769, Sin3A, CG5687, Ndf, NimA, CG6923, CG2321, CG13409, CG31522, TfIIEalpha, ems, bab2, pHCl-1, CG43102, CG13248, Tsp42Ee, Ced-12, Adf1, skd, Mondo, dap, RabX1,
kuz, Naglu, Pat1, CSN4, Fsn, Patsas, Pcif1, l(3)73Ah, CG7530, rush, Mef2, CG42449, Snap24, CG2059, Cds, Alk, lilli, CG4615, drn, sog, CG31871, brwl, Ac78C, CG11696, Ace,
CG10469, CG42613, Sply, LpR1, Eip75B, mid, Tpl94D, trv, meigo, Blimp-1, Ehbp1, CG10338, Drep4, ncm, Nos, Zip48C, CG18675, fne, Gbs-70E, CG42245, CG31126, CG7950, Usp10, CG9471, vis,
tipE, Nmdar2, a6, Kaz-m1, Atg18a, Mcr, CG34404, CG12236, RpL19, U2af38, shn, ZC3H3, CG10600, Tmf, CG10132, snz, CG13300, RasGAP1, sax, CG4962, Srrm1, a, CG9164, GCS1, mspo,
CG14853, Tmhs, eve, CG5498, SerRS-m, eg, CG5611, Nckx30C, rdgBbeta, tou, MED19, rdx, CG13585, CG3566, CG7058, TTLL15, stum, CG9932, sand, Tie, brk, CG12164, sals, Osi18, kek5,
achi, CG32813, CG11779, side-IV, numb, Nt5a, CG15529, Nhe3, CG3061, hts, Gug, grim, qless, CG14005, pre-mod(mdg4)-O, CG44247, CG33110, Eip63F-1, bcd, CG17271, H, RpLP1, MRP, CG2964, CG9945,
ci, atilla, Hacd1, CG10348, CG5276, dpr9, pnr, CG7379, Cap-H2, CG2865, Atat, Nct, Ctl1, NK7.1, CG30020, mahj, CG2310, wgn, sut1, hang, Aef1, Ccdc85, Mkp3, Oatp33Ea, CG2186,
mub, C1GalTA, cal1, en, Ssdp, emc, CG14408, Cirl, beta4GalNAcTA, Rnp4F, CG7886, Paip2, metro, bru3, Manf, fliI, bigmax, Fs(2)Ket, Snoo, Cnep1r2, Nf1, CG4281, waw, CG9628, SP2353,
Cchl, l(1)sc, CG4629, Tsp42Ea, aus, CG11404, Tim10, Vhl, Mipp1, Ctr1B, ps, spn-B, Magi, bab1, Keap1, sff, CG6178, sinu, CG7156, Dmtn, Dscam2, oc, Usp7, how, SoxN,
CG2278, esn

Predicted targets whose best site is 7mer-m8 (128):
ACXD, alka, amon, AMPdeam, Amt, ana1, Arglu1, beta4GalNAcTB, Bmcp, bol, bowl, Cals, Cdc14, CG12237, CG12402, CG12502, CG12912, CG14234, CG14646, CG15747, CG17327, CG18265, CG2765, CG30122, CG3065,
CG33090, CG33288, CG34315, CG34357, CG42502, CG42788, CG42837, CG43066, CG43732, CG43861, CG43897, CG4612, CG46244, CG46315, CG46321, CG4911, CG5282, CG5535, CG5937, CG5953, CG6282, CG6805, CG7601, CG7685, CG7943,
CG8067, CG8303, CG9674, cic, cpx, D, dati, Dgk, dind, dpr8, dysc, E2f2, Eip93F, EndoB, fdl, firl, gce, Gclc, Glut1, Gnpat, HDAC1, HDAC4, heph, Hex-A, Idi,
Ip6k, kairos, Klp98A, kmr, Kr, Lztr1, maf-S, Meics, msi, mthl1, Mtmr6, nerfin-1, NfI, NHP2, NKCC, orb2, PAN3, para, PDZ-GEF, Pect, phtf, Pi3K92E, PIG-F, PIG-L, PIP82,
Ptpmeg2, put, Rbp6, REPTOR, RhoGAP100F, RluA-1, Root, Rpp21, sesB, skl, SLC5A11, sli, slmo, SNF4Agamma, speck, stnA, Strip, su(w[a]), Swt1, Syt7, TrpRS-m, Usf, Usp15-31, vari, wat,
Xe7, ytr, Zasp52

Predicted targets whose best site is 8mer (141):
net, CG43394, Prp39, eya, fmt, pxb, Epp, Pak3, tau, Epac, Sh, Jhbp5, CG3348, Dph1, Elk, LSm7, Dim1, Pdfr, eIF4G2, CG31855, chb, ana3, wrm1, CG44014, Ric,
Spred, lbm, Hipk, Hsc70-1, Hmbs, Myo95E, Tm1, CalpB, pros, koi, l(3)neo38, heca, blp, inaE, CG10654, wech, stet, CG17159, Dek, hb, hid, Axn, Dop1R2, opa, Polr1F,
Pp2C1, Glut4EF, alpha-Man-IIb, CG31140, CG13705, CG30411, CG4297, InR, Tango10, CG8321, CG8323, CG3176, mahe, alpha-Man-Ib, CG31195, CG4577, Uros1, Tet, CG31550, CG42394, aqz, Ca-beta, jumu, Fur2, rpr,
CG34376, Gale, CG5921, Rab19, stx, CG5805, CG45002, toe, PAN2, jim, CG42450, Pef, CG45086, APC10, CG4676, puml, tap, HPS4, tbc, Prosbeta1, CG18178, CG34384, CG5726, CG14711, CG30076,
crp, CG5071, hng1, CG15186, NaCP60E, Cyp12d1-p, Orc1, Upf2, Naprt, eEF1alpha1, CG13373, wrm2, Slbp, Myc, Imp, CG42663, upSET, GstZ2, Met, CG12831, CG12607, gpp, Prat, CycG, Elp5,
RhoGAP71E, chinmo, CG5746, Rh7, CG13743, Pkc53E, CG17230, scaf6, sws, NELF-B, cac, CalpA, CG43347, Gba1b, lin-28, Adck1
